Organism: Danio rerio
Source: Gene Ontology annotations
Aspect: molecular function
Evidence codes: IBA biological aspect of ancestor; IEA electronic annotation; ISS sequence or structural similarity

Genes annotated directly (3):
- rrm1 (ribonucleotide reductase M1 polypeptide): enables, IEA; ISS; IBA
- rrm2 (ribonucleotide reductase M2 polypeptide): enables, IEA; IBA
- rrm2b (ribonucleotide reductase M2 b): enables, IEA; IBA

GO term: ribonucleoside-diphosphate reductase activity, thioredoxin disulfide as acceptor
Catalysis of the reaction: 2'-deoxyribonucleoside diphosphate + thioredoxin disulfide + H2O = ribonucleoside diphosphate + thioredoxin. Thioredoxin disulfide is the oxidized form of thioredoxin.
Identifier: GO:0004748
Parent terms: is a ribonucleoside-diphosphate reductase activity
